Organism: Mus musculus
Source: MSigDB 2026.2.Mm, Mammalian Phenotype Ontology

Members (9):
- Iqsec2 (IQ motif and Sec7 domain 2)
- Kcna1 (potassium voltage-gated channel, shaker-related subfamily, member 1)
- Pdzd8 (PDZ domain containing 8)
- Pacsin1 (protein kinase C and casein kinase substrate in neurons 1)
- Cd81 (CD81 antigen)
- Tmem67 (transmembrane protein 67)
- Akt3 (Akt serine/threonine kinase 3)
- Mapt (microtubule-associated protein tau)
- Agtpbp1 (ATP/GTP binding protein 1)

Set: MP_ENLARGED_HIPPOCAMPUS
increased size of the deep lying structure of the cerebrum involved with memory storage and spatial navigation
Exact source: MP:0008282
